# ubiquitin conjugating enzyme binding

Organism: Candida albicans SC5314
Source: Gene Ontology annotations
Aspect: molecular function
Evidence codes: IBA biological aspect of ancestor

Binding to a ubiquitin conjugating enzyme, any of the E2 proteins.

Genes annotated directly: enables, IBA (5):
- CAALFM_C114170WA (E3 ubiquitin-protein ligase)
- CAALFM_C206120CA (putative polyadenylation protein)
- CAALFM_C304790WA (RBR-type E3 ubiquitin transferase)
- CAALFM_C306800CA (NEDD8 ligase)
- CUE5 (ubiquitin-binding protein)

Identifier: GO:0031624
Parent terms: is a ubiquitin-like protein conjugating enzyme binding
